Organism: Xenopus laevis
Source: Gene Ontology annotations
Aspect: biological process
Evidence codes: IEA electronic annotation

Genes annotated directly (2):
- ube3a.L (ubiquitin protein ligase E3A (human papilloma virus E6-associated protein, Angelman syndrome) L homeolog): acts upstream of or within, IEA
- ube3a.S (ubiquitin protein ligase E3A (human papilloma virus E6-associated protein, Angelman syndrome) S homeolog): acts upstream of or within, IEA

Further genes annotated to more specific terms (6):
nr3c1.S, ar.L, nr3c1.L, rwdd1.L, rwdd1.S, esr2.L

GO term: nuclear receptor-mediated steroid hormone signaling pathway
A nuclear receptor-mediated signaling pathway initiated by a steroid binding to an intracellular receptor of the nuclear receptor protein family, and ending with regulation of a downstream cellular process, e.g. transcription.
Identifier: GO:0030518
Synonyms: intracellular steroid hormone receptor signaling pathway
Parent terms: is a steroid hormone receptor signaling pathway; is a nuclear receptor-mediated signaling pathway
Child terms with annotated genes: estrogen receptor signaling pathway (1); androgen receptor signaling pathway (3); nuclear receptor-mediated corticosteroid signaling pathway (2)
